excitatory postsynaptic potential
Mus musculus, Gene Ontology annotations

A process that leads to a temporary increase in postsynaptic potential due to the flow of positively charged ions into the postsynaptic cell. The flow of ions that causes an EPSP is an excitatory postsynaptic current (EPSC) and makes it easier for the neuron to fire an action potential.

Identifier: GO:0060079
Synonyms: regulation of excitatory post-synaptic membrane potential
Parent terms: is a regulation of postsynaptic membrane potential; part of chemical synaptic transmission, postsynaptic
Child terms with annotated genes: evoked excitatory postsynaptic potential (2)
Aspect: biological process
Evidence codes: IBA biological aspect of ancestor; IDA direct assay; IEA electronic annotation; IGI genetic interaction; IMP mutant phenotype; ISO sequence orthology

Genes annotated directly (35):
- Grid2 (glutamate receptor, ionotropic, delta 2): acts upstream of or within, IMP (occurs in Purkinje cell; occurs in cerebellum Purkinje cell layer) PMID:7766857
- Snca (synuclein, alpha): acts upstream of or within, IMP (occurs in CNS neuron (sensu Vertebrata); occurs in hippocampus CA1) PMID:17610578
- Slc29a1 (solute carrier family 29 (nucleoside transporters), member 1): involved in, ISO; IEA
- Lrrk2 (leucine-rich repeat kinase 2): involved in, IMP (occurs in striatum neuron) PMID:24464040
- Cdk5 (cyclin dependent kinase 5): acts upstream of or within, IMP PMID:17529984
- Hcrt (hypocretin): involved in, ISO; IEA
- Atxn1 (ataxin 1): acts upstream of or within, IMP (occurs in CNS neuron (sensu Vertebrata); occurs in hippocampus CA1) PMID:9651231
- P2rx4 (purinergic receptor P2X, ligand-gated ion channel 4): acts upstream of or within, IMP (occurs in CNS neuron (sensu Vertebrata); occurs in hippocampus CA3) PMID:16943557
- Chrna3 (cholinergic receptor, nicotinic, alpha polypeptide 3): acts upstream of or within, IMP (occurs in neuron; occurs in sympathetic nervous system) PMID:16162937
- Mecp2 (methyl CpG binding protein 2): acts upstream of or within, IMP PMID:17920015
- Adora2a (adenosine A2a receptor): involved in, ISO; IEA
- Mef2c (myocyte enhancer factor 2C): involved in, IMP PMID:18599437; IMP (occurs in dentate gyrus of hippocampal formation) PMID:18599438
- Ghrl (ghrelin): acts upstream of or within, IMP (occurs in CNS neuron (sensu Vertebrata); occurs in hippocampus CA1) PMID:16491079
- Gabrb3 (GABRB3, gamma-aminobutyric acid type A receptor subunit beta 3): acts upstream of or within, IMP (part of chemical synaptic transmission) PMID:26627235 | acts upstream of or within positive effect, IMP PMID:19846622
- Grin2d (glutamate receptor, ionotropic, NMDA2D (epsilon 4)): involved in, IBA
- Npas4 (neuronal PAS domain protein 4): involved in, IMP PMID:24855953
- Rab3gap1 (RAB3 GTPase activating protein subunit 1): involved in, IMP (occurs in CA3 field of hippocampus) PMID:16782817
- Mpp2 (membrane protein, palmitoylated 2 (MAGUK p55 subfamily member 2)): involved in, IMP PMID:26880549
- Met (met proto-oncogene, receptor tyrosine kinase): involved in, IMP PMID:21490227; IMP (occurs in medium spiny neuron) PMID:21490227
- Cntnap2 (contactin associated protein-like 2): involved in, IMP (occurs in pyramidal neuron) PMID:29300891
- Adora1 (adenosine A1 receptor): acts upstream of or within, IDA (occurs in hippocampus CA3) PMID:17428973 | involved in, ISO; IEA
- Grin2b (glutamate receptor, ionotropic, NMDA2B (epsilon 2)): acts upstream of or within, IMP PMID:10634899; IMP PMID:11530236; IMP PMID:12832518; IGI with Grin1 PMID:14645471; 3 more | involved in, IBA; IEA
- Slc17a7 (solute carrier family 17 (sodium-dependent inorganic phosphate cotransporter), member 7): acts upstream of or within, IMP (occurs in CNS neuron (sensu Vertebrata); occurs in hippocampus) PMID:15118123
- Ppp3ca (protein phosphatase 3, catalytic subunit, alpha isoform): acts upstream of or within, IGI with Grik2 (occurs in pyramidal neuron; occurs in hippocampus CA3) PMID:17428973
- Grik2 (glutamate receptor, ionotropic, kainate 2 (beta 2)): acts upstream of or within, IMP (occurs in surface ectodermal cell; occurs in hippocampus CA3) PMID:11069933; IGI with Grik1 (occurs in CNS neuron (sensu Vertebrata); occurs in accumbens nucleus) PMID:11985817; IMP (occurs in surface ectodermal cell; occurs in substantia gelatinosa) PMID:14724198; IGI with Ppp3ca (occurs in pyramidal neuron; occurs in hippocampus CA3) PMID:17428973; 1 more
- Grik5 (glutamate receptor, ionotropic, kainate 5 (gamma 2)): acts upstream of or within, IMP (occurs in pyramidal neuron; occurs in hippocampus CA3) PMID:12533602
- Dgki (diacylglycerol kinase, iota): acts upstream of or within, IMP PMID:21119615
- Npff (neuropeptide FF-amide peptide precursor): involved in, IBA; ISO; IEA
- Grik1 (glutamate receptor, ionotropic, kainate 1): acts upstream of or within, IMP (occurs in surface ectodermal cell; occurs in hippocampus CA3) PMID:11069933; IGI with Grik2 (occurs in CNS neuron (sensu Vertebrata); occurs in accumbens nucleus) PMID:11985817; IMP (occurs in Purkinje cell; occurs in cerebellum) PMID:14715943; IMP (occurs in surface ectodermal cell; occurs in substantia gelatinosa) PMID:14724198
- Sez6 (seizure related gene 6): acts upstream of or within, IMP (occurs in pyramidal neuron; occurs in baroreceptor) PMID:18031681
- Nlgn3 (neuroligin 3): involved in, IMP (occurs in CA1 field of hippocampus) PMID:21808020
- Grin2c (glutamate receptor, ionotropic, NMDA2C (epsilon 3)): acts upstream of or within, IMP (occurs in granule cell; occurs in cerebellum granule cell layer) PMID:8756432; IGI with Grin2a PMID:8987814; IMP PMID:8987814 | involved in, IBA
- Grin1 (glutamate receptor, ionotropic, NMDA1 (zeta 1)): acts upstream of or within, IGI with Grin2b PMID:14645471; IMP (occurs in cerebral cortex) PMID:15003177
- Grin2a (glutamate receptor, ionotropic, NMDA2A (epsilon 1)): acts upstream of or within, IMP PMID:11530236; IMP PMID:14645471; IMP PMID:16045501; IMP PMID:16157280; 4 more | involved in, IBA; ISO; IEA
- Ckap5 (cytoskeleton associated protein 5): acts upstream of or within, IMP (occurs in hippocampus CA1) PMID:23936366

Genes annotated directly: involved in, IEA (30):
- Chrm5 (cholinergic receptor, muscarinic 5)
- Chrna1 (cholinergic receptor nicotinic alpha 1 subunit)
- Chrna10 (cholinergic receptor, nicotinic, alpha polypeptide 10)
- Chrna2 (cholinergic receptor nicotinic alpha 2 subunit)
- Chrna4 (cholinergic receptor, nicotinic, alpha polypeptide 4)
- Chrna5 (cholinergic receptor, nicotinic, alpha polypeptide 5)
- Chrna6 (cholinergic receptor, nicotinic, alpha polypeptide 6)
- Chrna7 (cholinergic receptor, nicotinic, alpha polypeptide 7)
- Chrna9 (cholinergic receptor, nicotinic, alpha polypeptide 9)
- Chrnb1 (cholinergic receptor nicotinic beta 1 subunit)
- Chrnb2 (cholinergic receptor nicotinic beta 2 subunit)
- Chrnb3 (cholinergic receptor, nicotinic, beta polypeptide 3)
- Chrnb4 (cholinergic receptor, nicotinic, beta polypeptide 4)
- Chrnd (cholinergic receptor, nicotinic, delta polypeptide)
- Chrne (cholinergic receptor, nicotinic, epsilon polypeptide)
- Chrng (cholinergic receptor, nicotinic, gamma polypeptide)
- Glra1 (glycine receptor, alpha 1 subunit)
- Glra2 (glycine receptor, alpha 2 subunit)
- Glra3 (glycine receptor, alpha 3 subunit)
- Glra4 (glycine receptor, alpha 4 subunit)
- Glrb (glycine receptor, beta subunit)
- Gria2 (glutamate receptor, ionotropic, AMPA2 (alpha 2))
- P2rx1 (purinergic receptor P2X, ligand-gated ion channel, 1)
- P2rx2 (purinergic receptor P2X, ligand-gated ion channel, 2)
- P2rx3 (purinergic receptor P2X, ligand-gated ion channel, 3)
- P2rx5 (purinergic receptor P2X, ligand-gated ion channel, 5)
- P2rx6 (purinergic receptor P2X, ligand-gated ion channel, 6)
- P2rx7 (purinergic receptor P2X, ligand-gated ion channel, 7)
- Slc1a7 (solute carrier family 1 (glutamate transporter), member 7)
- Trpv1 (transient receptor potential cation channel, subfamily V, member 1)

Genes annotated directly: involved in, ISO (4):
Adrb2, Bdnf, Oprm1, Ppp1r9a

Shown not to apply (1):
- Grin2d : acts upstream of or within, IMP PMID:12832518

Complexes and other annotated entities (11):
- Muscle-type nicotinic acetylcholine receptor complex, alpha1-beta1-delta-epsilon: involved in, IEA
- Muscle-type nicotinic acetylcholine receptor complex, alpha1-beta1-delta-gamma: involved in, IEA
- Neuronal nicotinic acetylcholine receptor complex, 2xalpha4-3xbeta2: involved in, IEA
- Neuronal nicotinic acetylcholine receptor complex, 3xalpha4-2xbeta2: involved in, IEA
- Neuronal nicotinic acetylcholine receptor complex, alpha3-alpha6-beta2-beta3: involved in, IEA
- Neuronal nicotinic acetylcholine receptor complex, alpha3-alpha6-beta4: involved in, IEA
- Neuronal nicotinic acetylcholine receptor complex, alpha4-alpha5-beta2: involved in, IEA
- Neuronal nicotinic acetylcholine receptor complex, alpha7: involved in, IEA
- Neuronal nicotinic acetylcholine receptor complex, alpha7-beta2: involved in, IEA
- Neuronal nicotinic acetylcholine receptor complex, alpha9-alpha10: involved in, IEA
- NMDA receptor complex, GluN1-GluN2A-GluN2B: involved in, IEA

Further genes annotated to more specific terms (2):
Begain, Fmr1
